Organism: Homo sapiens
Source: Enrichr library ARCHS4 TFs Coexp
Set type: genes whose expression correlates most with the named gene across public RNA-seq samples
Resource: http://amp.pharm.mssm.edu/archs4

Genes (299):
AACS, AC004386.4, AC013474.4, AC016708.2, AC019109.1, ADCY9, AGMAT, AL135787.1, ANKRD27, ANXA2R, ARGFX, ARGFXP1, ARHGAP5, ARPP19, ASB11, ATAD3B, ATP5MC3, BAGE2, BEND3P3, BLCAP, BLTP3A, BNC1, BPNT1, BRAT1, BTBD3,
C12orf57, C19orf48P, C5orf63, CASP10, CASTOR2, CCAR1, CCL1, CCN6, CCNL1, CCT5, CD6, CDC5L, CDK19, CDKL1, CDR1, CHML, CNOT2, COA5, COG8, COLEC11, CRELD2, CSKMT, CSPG4P10, CTC-295J13.3, CTC1,
CTD-2207O23.12, CTD-2369P2.10, CYP27B1, DACT3, DBP, DCAF15, DDB1, DDX19A, DDX25, DDX39B, DEPDC4, DNAJB5P1, DPP9, DUSP9, EDIL3, EEF1A1P13, EEF1A1P33, EEF1A1P4, EEF1A1P5, EEF1A1P6, EEF1A1P9, EIF4A1, EIF4A2, EIF4BP3, ERHP1,
FAM149A, FAM3A, FBXO30, FCGR2A, FDPSP3, FEM1B, FKRP, FSD2, GBP1P1, GGA1, GLP2R, GLRX5, GNB1L, GNL3, GNPTAB, GPR15LG, GSR, GTF3C4, H1-1, H1-2, H2AC11, H2AC12, H2AC13, H2AC15, H2AC17,
H2AC18, H2AC19, H2AC20, H2AC21, H2AC25, H2AC4, H2AC6, H2AC7, H2AC8, H2AX, H2BC10, H2BC11, H2BC12L, H2BC15, H2BC17, H2BC18, H2BC21, H2BC26, H2BC3, H2BC4, H2BC5, H2BC6, H2BC7, H2BC8, H2BP1,
H3C1, H3C10, H3C11, H3C12, H3C13, H3C14, H3C15, H3C2, H3C3, H3C6, H3C7, H3C8, H4C1, H4C11, H4C14, H4C15, H4C16, H4C2, H4C5, H4C8, HAPSTR1, HEATR5A, HES7, HINT3, HPS3,
HS6ST1P1, HSPB9, ICE1, ID1, IL6STP1, ITCH, ITGAV, KCNMB4, KIAA0586, KIN, KIRREL3, KLHL5, KMT5C, KRT18P33, KRT8P8, LGR6, LIFR, LIN28B, LIN54, LRP3, MAPK9, MATCAP2, ME1, MFN1, MGA,
MIGA1, MRPS30, MRTFB, MTCO1P22, MTND2P23, MTRNR2L1, MTRNR2L3, NAIF1, NDUFS7, NOP56, NPM1P14, NRSN1, NUP155, ONECUT3, OSBPL10, OVCH1, PANK3, PAQR5, PCDHGA1, PCNX2, PDE2A, PDE3A, PDE4D, PFN1P2, PGAM5,
PGPEP1, PHB2, PLCD4, PLCG2, PLEKHJ1, PLLP, POLR3A, PPEF2, PPP1R26P4, PRMT7, PSPH, PTCH2, QKI, RAB12, RABGGTB, RBM15, RBM24, RBMX, REM2, RLIM, RNY4P13, RP1-34B20.21, RP11-115A14.1, RP11-140L24.4, RP11-1415C14.4,
RP11-20I23.1, RP11-290H9.2, RP11-345J4.3, RP11-347C12.3, RP11-38O23.4, RP11-467N20.7, RP11-480G7.2, RP11-597D13.7, RP11-606P2.1, RP11-613F7.1, RP11-685B14.3, RP11-701H24.9, RP13-1032I1.10, RPL4P1, RPL7L1, RPSAP36, RTL1, S1PR3, SACK1A, SAMD13, SCAND3, SERPINB10, SETP5, SIAE, SKP2,
SLC24A4, SLC25A52, SLC38A6, SLC4A8, SLC7A11, SLCO1A2, SLITRK5, SMLR1, SNHG32, SPINK6, SPPL2B, SUMO2P6, TAF1D, TMC5, TMEM107, TMOD3, TMPRSS3, TNFAIP8, TNPO1, TRIM6-TRIM34, TRIO, TRMT44, TSPAN10, TUBA3E, TUBD1,
TXNDC16, UBAP2, UBE2MP1, UBE2SP1, UNC13C, USF1, WBP1, WDR31, WDR72, WFDC11, YIPF4, ZMYM2, ZNF264, ZNF277, ZNF304, ZNF354B, ZNF483, ZNF546, ZNF587, ZNF623, ZNF638, ZNF774, ZSCAN2, ZSCAN5A

Set: ZNF75A human tf ARCHS4 coexpression
